Organism: Mus musculus
Source: miEAA, NPInter mature

microRNAs (7):
- mmu-miR-1981-5p
- mmu-miR-26a-5p
- mmu-miR-31-3p
- mmu-miR-411-3p
- mmu-miR-463-3p
- mmu-miR-490-3p
- mmu-miR-96-5p

microRNA set: Sh3bgrl2
